Organism: Danio rerio
Source: Gene Ontology annotations
Aspect: cellular component
Evidence codes: IBA biological aspect of ancestor

Genes annotated directly (1):
- itga9: part of, IBA

GO term: integrin alpha9-beta1 complex
An integrin complex that comprises one alpha9 subunit and one beta1 subunit.
Identifier: GO:0034679
Synonyms: alpha9-beta1 integrin complex
Parent terms: is a integrin complex
